Organism: Homo sapiens
Source: miEAA, miRPathDB Reactome mature

microRNAs (6):
hsa-miR-106a-5p, hsa-miR-2054, hsa-miR-615-3p, hsa-miR-624-5p, hsa-miR-653-5p, hsa-miR-6716-5p

microRNA set: Formation of Incision Complex in GG-NER
